Organism: Mus musculus
Source: Gene Ontology annotations
Aspect: biological process
Evidence codes: IBA biological aspect of ancestor; IEA electronic annotation; IGI genetic interaction; IMP mutant phenotype; ISO sequence orthology; ISS sequence or structural similarity

Genes annotated directly (14):
- Ar (androgen receptor): acts upstream of or within, IMP (positively regulates estrogen receptor signaling pathway) PMID:14676301
- Foxa1 (forkhead box A1): involved in, IEA; ISO
- Fshr (follicle stimulating hormone receptor): acts upstream of or within, IMP PMID:11089565
- Hdac1 (histone deacetylase 1): acts upstream of, ISO
- Hdac2 (histone deacetylase 2): acts upstream of, ISO
- Hdac6 (histone deacetylase 6): acts upstream of, ISO
- Kmt2d (lysine (K)-specific methyltransferase 2D): involved in, IEA; ISO
- Med1 (mediator complex subunit 1): acts upstream of or within, IMP PMID:20351249
- Pagr1a (PAXIP1 associated glutamate rich protein 1A): involved in, IBA; ISO
- Pak1 (p21 (RAC1) activated kinase 1): involved in, ISS; ISO
- Parp1 (poly (ADP-ribose) polymerase family, member 1): involved in, ISO
- Skp2 (S-phase kinase-associated protein 2): acts upstream of or within, IGI with Phb2 PMID:17785450
- Srarp (steroid receptor associated and regulated protein): involved in, ISS; IBA; ISO
- Wbp2 (WW domain binding protein 2): involved in, ISS; IEA; ISO

GO term: positive regulation of intracellular estrogen receptor signaling pathway
Any process that activates or increases the frequency, rate or extent of the activity of an intracellular estrogen receptor signaling pathway.
Identifier: GO:0033148
Parent terms: is a positive regulation of intracellular steroid hormone receptor signaling pathway; is a regulation of intracellular estrogen receptor signaling pathway
Regulates: positively regulates estrogen receptor signaling pathway
